Organism: Homo sapiens
Source: ChEA3 tissue library, innate immunity
Content: genes co-expressed with the factor in samples of this tissue

Co-expressed genes (300):
ZNF12, FAN1, RALGAPB, ANKIB1, ZNF623, TCF20, NR2C2, ZMYM4, CHD8, TPR, POGZ, CSDE1, NKAPD1, SETD2, NF1, ANKRD17, TAF1, ZC3H11A, BDP1, KDM3B, HIPK1, TOPBP1, KLHL42, ADNP, HNRNPU,
ZRANB1, LATS1, DDX6, PUM2, USP47, SMARCA5, RAB3GAP2, SUDS3, SETD5, UBN2, CNOT6, TUT4, ZKSCAN1, GTF2I, FBXO45, SIN3A, ZNF260, BOD1L1, HP1BP3, DCAF17, CSNK2A1, CEP290, CLASP1, ZNF638, FUBP1,
ATF2, DPY19L2, TASOR, DMTF1, ANGEL2, HECTD4, TP53BP1, RFC1, UBXN7, XPO1, TNRC6A, ZNF644, ERC1, USP34, BLTP1, TTBK2, NSD3, PHF2, LANCL1, OSBPL9, AZIN1, HNRNPR, PHF3, PCNX4, ALKBH8,
NSD2, EIF4G2, SMARCC1, KPNB1, CKAP5, CAPRIN1, LSM11, IREB2, NPEPPS, ZNF664, ANKRD26, ATXN7L3B, UTP14C, TTC14, PDS5B, SENP6, MBTD1, CREBZF, AKAP9, TAOK1, TRIM44, CAPN7, BRD10, RSBN1, TOP2B,
ZNF827, ERBIN, SPAST, ZNF146, G3BP2, ZNF558, KLHDC10, SOCS7, EIF4G3, WDR82, DDX17, ROCK2, DHX40, EPM2AIP1, RPRD1A, PPM1B, TNPO1, MATR3, APC, TCF12, CUL4B, ZNF772, RAD17, ANKRD12, CCP110,
CHD4, HERC1, UBE3A, SMC3, PPP2R5E, LTN1, TMEM170A, ARHGAP5, UPF2, PPP4R3B, CANX, NONO, PARG, IPO9, PTPN4, SBF2, XPOT, ARFGEF1, HERC2, EXOC5, SMC1A, UHRF2, CHD6, NHLRC2, DHX36,
SMARCA2, KAT6B, DDHD2, CCDC14, PRR14L, PTPN11, NEDD1, KLHL9, RANBP6, DENR, TTC17, TMOD3, SMC5, MAPK8, USF3, KMT2A, ITPRID2, ZMYM2, PHF20L1, PBRM1, BBX, ZFR, TMTC4, PRPF38A, MIB1,
DPF3, ZFP90, CEP170, STAU2, KDM3A, BAG5, ZNF292, UNC119B, BCLAF3, SNAPC3, NUCKS1, POU2F1, SUPT16H, ZNF148, ZNF507, ZNF334, DENND5B, ZHX1, MSL1, SMAD4, MAN1A2, TSTD2, IFT54, HACE1, FER,
KTN1, PJA2, PRKAB2, XPR1, BIVM-ERCC5, TIA1, TRRAP, DDX42, UBFD1, SEPTIN2, ARHGEF7, PRKCI, KDM4A, YLPM1, CASC3, SLMAP, OGA, ARID4B, PCMTD2, SCRN3, RNMT, GSK3B, DROSHA, CTCF, CNPY1,
TUBE1, MED13L, SMARCC2, HLTF, GOLGA4, DZIP3, ZNF254, SMARCAD1, KIF5B, CPLANE1, VEZT, ATRX, ZRANB2, RSPRY1, ZFP91, POLR2B, ZBTB41, ZC3H13, EIF4ENIF1, ZNF770, ADD1, NCOA2, WDR48, SLTM, SET,
RNF20, SEC63, DYRK1A, ZNHIT6, FBXW8, FAM199X, EIF4B, RNF38, DYNC2I1, PANK3, HAUS6, KCTD3, EBF1, ARPP19, CHIC1, HMGXB4, BRWD3, ACACA, AKAP11, MED14, SYNRG, ZBTB44, JRKL, TM9SF3, DYNC1H1,
PRRC2C, ATF7IP, GOLGB1, FRYL, PHF6, LUC7L2, PHF14, BPNT2, AP2B1, ZC3H6, RAB11FIP2, CASP8AP2, EFCAB7, CBX5, EHBP1, PDS5A, CEP57, TNKS2, ZKSCAN8, CDK14, COPG2, SUCO, RPL7L1, SMAD5, OBI1

Transcription factor: ZSCAN29 (zinc finger and SCAN domain containing 29)
